TG(18:1(11Z)/22:1(13Z)/22:2(13Z,16Z))
Homo sapiens, Harmonizome dataset HMDB Metabolites of Enzymes

Link: http://www.hmdb.ca/metabolites/HMDB49356
Set type: metabolite
Association: protein-metabolite associations by manual literature curation
Measurement: association by literature curation

Genes (34):
- APOA1 (apolipoprotein A1)
- APOA4 (apolipoprotein A4)
- APOA5 (apolipoprotein A5)
- APOB (apolipoprotein B)
- APOC3 (apolipoprotein C3)
- APOE (apolipoprotein E)
- CD36 (CD36 molecule (CD36 blood group))
- CEL (carboxyl ester lipase)
- CES1 (carboxylesterase 1)
- CETP (cholesteryl ester transfer protein)
- CPT1A (carnitine palmitoyltransferase 1A)
- CPT1B (carnitine palmitoyltransferase 1B)
- CPT2 (carnitine palmitoyltransferase 2)
- DGAT1 (diacylglycerol O-acyltransferase 1)
- DGAT2 (diacylglycerol O-acyltransferase 2)
- LIPA (lipase A, lysosomal acid type)
- LIPC (lipase C, hepatic type)
- LIPE (lipase E, hormone sensitive type)
- LIPF (lipase F, gastric type)
- LIPG (lipase G, endothelial type)
- LPL (lipoprotein lipase)
- MGLL (monoglyceride lipase)
- MOGAT1 (monoacylglycerol O-acyltransferase 1)
- MOGAT2 (monoacylglycerol O-acyltransferase 2)
- MOGAT3 (monoacylglycerol O-acyltransferase 3)
- MTTP (microsomal triglyceride transfer protein)
- P4HB (prolyl 4-hydroxylase subunit beta)
- PLB1 (phospholipase B1)
- PNLIP (pancreatic lipase)
- PNLIPRP1 (pancreatic lipase related protein 1)
- PNLIPRP2 (pancreatic lipase related protein 2 (gene/pseudogene))
- PNPLA3 (patatin like domain 3, 1-acylglycerol-3-phosphate O-acyltransferase)
- PNPLA4 (patatin like domain 4, phospholipase and triacylglycerol lipase)
- SLC27A1 (solute carrier family 27 member 1)
